Organism: Danio rerio
Source: Gene Ontology annotations
Aspect: biological process
Evidence codes: IBA biological aspect of ancestor; IEA electronic annotation

Genes annotated directly (1):
- arpin (actin related protein 2/3 complex inhibitor): involved in, IEA; IBA

GO term: negative regulation of actin nucleation
Any process that stops, prevents, or reduces the frequency, rate or extent of actin nucleation, the initial step in the formation of an actin filament in which actin monomers combine to form a new filament.
Identifier: GO:0051126
Synonyms: down regulation of actin nucleation; down-regulation of actin nucleation; downregulation of actin nucleation
Parent terms: is a regulation of actin nucleation; is a negative regulation of cytoskeleton organization; is a negative regulation of supramolecular fiber organization
Regulates: negatively regulates actin nucleation
